Module: blood coagulation (M11.1)
Species: Homo sapiens
Database: Blood transcription modules (Li and others, 2014)

Genes (22):
- CD36 (CD36 molecule (CD36 blood group))
- F5 (coagulation factor V)
- LYN (LYN proto-oncogene, Src family tyrosine kinase)
- SERPINA1 (serpin family A member 1)
- SLC7A7 (solute carrier family 7 member 7)
- SIRPA (signal regulatory protein alpha)
- PECAM1 (platelet and endothelial cell adhesion molecule 1)
- CFD (complement factor D)
- JAML (junction adhesion molecule like)
- ITGAX (integrin subunit alpha X)
- SERPINB2 (serpin family B member 2)
- PSAP (prosaposin)
- PLAUR (plasminogen activator, urokinase receptor)
- SLC16A3 (solute carrier family 16 member 3)
- ITGAM (integrin subunit alpha M)
- P2RX1 (purinergic receptor P2X 1)
- SYK (spleen associated tyrosine kinase)
- FCER1G (Fc epsilon receptor Ig)
- DOK2 (docking protein 2)
- TREM1 (triggering receptor expressed on myeloid cells 1)
- GNB4 (G protein subunit beta 4)
- F13A1 (coagulation factor XIII A chain)
